Gene set: KLF12 human tf ARCHS4 coexpression
Species: Homo sapiens
Database: Enrichr library ARCHS4 TFs Coexp
Set type: genes whose expression correlates most with the named gene across public RNA-seq samples
Resource: http://amp.pharm.mssm.edu/archs4

Genes (299):
AAK1, ABCD2, AC013264.1, AC079807.3, ADD3, AGO4, AGTPBP1, AKAP13, AKNA, ANK2, ANKRD12, ANKRD44, APC, ARAP2, ARHGAP30, ARHGEF1, ARL4C, ASH1L, ATP8B2, ATXN7, B3GALT2, BACH2, BAZ2B, BCL11B, BCL2,
BIRC6, BLTP1, BRAF, BRD10, BRWD1, BTG1, BTN3A1, BTN3A3, CACNA1I, CACNA2D1, CAMK4, CARD11, CBLB, CCDC88A, CCDC88C, CCND2, CCSER2, CD200R1, CD247, CD28, CD3E, CD5, CD6, CD96, CDC42SE1,
CDK5R1, CDKN1B, CELF2, CEP120, CEP170, CEP85L, CHD2, CHD3, CLASP1, CLEC2D, CLK1, CNOT6L, CREB1, CREBBP, CRMP1, CSRNP3, CTB-133G6.1, CTD-2207O23.3, CXCR4, CYFIP2, CYLD, CYTH1, DCLK1, DCLK2, DCX,
DDX17, DDX5, DDX6, DICER1, DOCK10, DOCK11, DOCK2, DOCK8, DPYD, DYRK1A, DYRK2, E2F3P1, EPC1, ERBIN, ETS1, EVI2B, EVL, FAM13C, FBXO11, FCMR, FGD3, FNBP4, FRYL, FYB1, FYN,
FZD3, GIMAP3P, GIMAP5, GIMAP8, GLCCI1, GNG2, GOLGA8B, GPR155, GPR174, GPRIN3, GVINP1, HECA, HELZ, HERC1, HIVEP2, HTR3A, IKZF1, IKZF3, IL10RA, IL7R, INPP4A, IPCEF1, ITGA4, ITGAL, ITK,
ITPKB, JAK1, JAK3, KANSL1, KAT2B, KAT6A, KAT6B, KCNA3, KCTD7, KDM3A, KDM5D, KDM7A, KIDINS220, KIF1B, KIF21B, KLF2, KLF7, KLHL24, KMT2A, KMT2C, KMT2E, LBH, LCOR, LEF1, LNPEP,
LRRN3, LYST, MACF1, MAML2, MAP1B, MAP2, MAP3K1, MBNL1, MLLT11, MLLT6, MTSS1, MYCBP2, MYO5A, NCAM1, NLRC3, NLRC5, NLRP1, NOVA1, NR2C2, NREP, NSD3, NSG2, OGA, OGT, OSBPL8,
OXNAD1, P2RY8, PAG1, PARP8, PBXIP1, PCNX1, PCSK7, PFN2, PGAP1, PHF20L1, PHF3, PIK3CD, PIK3IP1, PIK3R1, PKIA, PLCL2, PRDM2, PRKCH, PTPN4, PTPRC, RAPGEF6, RASA2, RASA3, RASAL3, RASGRP1,
RASGRP2, RASSF2, RBFOX2, RBL2, RBM33, RESF1, RFX3, RICTOR, RIPOR2, RORA, RP11-1084A12.1, RP11-1094M14.8, RP11-403I13.10, RP11-564A8.8, RP11-686D22.10, RP11-831F12.3, RP11-95J11.1, RP3-403A15.5, RUFY3, S1PR1, SACS, SARAF, SATB1, SCAI, SEMA4D,
SESN3, SETBP1, SETX, SF3B1, SLAMF6, SLFN12L, SLFN5, SMCHD1, SMG1, SNRK, SORL1, SOX4, SPATA13, SPG11, SPOCK2, SRSF5, SSH2, STK17B, STK4, STOX2, SUN2, SYNE1, SYNE2, SYT11, TAGAP,
TAOK1, TBC1D10C, TC2N, TCF12, TCF4, TCF7, THEMIS, TMC8, TMEM131L, TMEM170B, TNFAIP3, TNIK, TNKS, TNKS2, TRABD2A, TRAF3IP3, TRAJ3, TRANK1, TRAPPC10, TRAV13-2, TRAV20, TRAV23DV6, TRBV3-1, TRIB2, TRIM2,
TRIM23, TTC3, TUBA1A, TUBB2B, TXNIP, UBASH3A, USF3, USP34, UTRN, UTY, VPS13B, VPS13C, WDR47, WIPF1, XRN1, ZAP70, ZBTB37, ZDHHC17, ZFP90, ZNF101, ZNF117, ZNF441, ZNF780B, ZNF831
